# adenylate cyclase-modulating G protein-coupled receptor signaling pathway

Organism: Xenopus laevis
Source: Gene Ontology annotations
Aspect: biological process
Evidence codes: IEA electronic annotation; ISS sequence or structural similarity

A G protein-coupled receptor signaling pathway in which the signal is transmitted via the activation or inhibition of adenylyl cyclase activity and a subsequent change in the intracellular concentration of cyclic AMP (cAMP).

Genes annotated directly (1):
- gnai1.S (guanine nucleotide binding protein (G protein), alpha inhibiting activity polypeptide 1 S homeolog): acts upstream of or within, IEA; ISS

Genes annotated directly: acts upstream of or within, IEA (16):
- gnai2.S (guanine nucleotide binding protein (G protein), alpha inhibiting activity polypeptide 2 S homeolog)
- adcy9.L (adenylate cyclase 9 L homeolog)
- gnat2.S (guanine nucleotide binding protein (G protein), alpha transducing activity polypeptide 2 S homeolog)
- gnao1.S (G protein subunit alpha o1 S homeolog)
- ptgir.S (prostaglandin I2 receptor S homeolog)
- ptgir.L (prostaglandin I2 receptor L homeolog)
- gnat1.S (guanine nucleotide binding protein (G protein), alpha transducing activity polypeptide 1 S homeolog)
- gnaz.L (guanine nucleotide binding protein (G protein), alpha z polypeptide L homeolog)
- calcr.L (calcitonin receptor L homeolog)
- gnai1.L (guanine nucleotide binding protein (G protein), alpha inhibiting activity polypeptide 1 L homeolog)
- gnat1.L (guanine nucleotide binding protein (G protein), alpha transducing activity polypeptide 1 L homeolog)
- gnao1.L (G protein subunit alpha o1 L homeolog)
- calcr.S (calcitonin receptor S homeolog)
- gnai2.L (guanine nucleotide binding protein (G protein), alpha inhibiting activity polypeptide 2 L homeolog)
- gnai3.S (G protein subunit alpha i3 S homeolog)
- gnaz.S (guanine nucleotide binding protein (G protein), alpha z polypeptide S homeolog)

Further genes annotated to more specific terms (37):
- adrb1.L (adrenoceptor beta 1 L homeolog)
- adrb2.L (adrenoceptor beta 2 L homeolog)
- adrb2.S (adrenoceptor beta 2 S homeolog)
- aplnr.L (apelin receptor L homeolog)
- aplnr.S (apelin receptor S homeolog)
- casr.S (calcium-sensing receptor S homeolog)
- crhr1.2.L (corticotropin releasing hormone receptor 1, gene 2 L homeolog)
- crhr1.2.S (corticotropin releasing hormone receptor 1, gene 2 S homeolog)
- crhr1.S (corticotropin releasing hormone receptor 1, gene 1 S homeolog)
- cxcr4.L (C-X-C motif chemokine receptor 4 L homeolog)
- cxcr4.S (C-X-C motif chemokine receptor 4 S homeolog)
- drd1.L (dopamine receptor D1 L homeolog)
- drd1.S (dopamine receptor D1 S homeolog)
- drd1c.L (D(1C) dopamine receptor L homeolog)
- drd1c.S (D(1C) dopamine receptor S homeolog)
- drd2.L (dopamine receptor D2 L homeolog)
- drd2.S (dopamine receptor D2 S homeolog)
- drd4.S (dopamine receptor D4 S homeolog)
- drd5.L (dopamine receptor D5 L homeolog)
- drd5.S (dopamine receptor D5 S homeolog)
- gpr4.L (G protein-coupled receptor 4 L homeolog)
- gpr4.S (G protein-coupled receptor 4 S homeolog)
- htr1a.L (5-hydroxytryptamine (serotonin) receptor 1A, G protein-coupled L homeolog)
- htr1e.L (5-hydroxytryptamine (serotonin) receptor 1E, G protein-coupled L homeolog)
- htr1e.S (5-hydroxytryptamine (serotonin) receptor 1E, G protein-coupled S homeolog)
- htr1f.L (5-hydroxytryptamine (serotonin) receptor 1F, G protein-coupled L homeolog)
- htr1f.S (5-hydroxytryptamine (serotonin) receptor 1F, G protein-coupled S homeolog)
- htr7l.S (5-hydroxytryptamine (serotonin) receptor 7, adenylate cyclase-coupled like S homeolog)
- lpar1.L (lysophosphatidic acid receptor 1 L homeolog)
- lpar1.S (lysophosphatidic acid receptor 1 S homeolog)
- p2ry11.L (purinergic receptor P2Y, G-protein coupled, 11 L homeolog)
- psap.L (prosaposin (variant Gaucher disease and variant metachromatic leukodystrophy) L homeolog)
- psap.S (prosaposin (variant Gaucher disease and variant metachromatic leukodystrophy) S homeolog)
- pth1r.L (parathyroid hormone 1 receptor L homeolog)
- pth1r.S (parathyroid hormone 1 receptor S homeolog)
- smo.L (smoothened, frizzled class receptor L homeolog)
- smo.S (smoothened, frizzled class receptor S homeolog)

Identifier: GO:0007188
Synonyms: adenylate cyclase-modulating GPCR signaling pathway; G protein signaling, coupled to cAMP nucleotide second messenger; G protein signaling, coupled to cyclic AMP nucleotide second messenger; G protein signalling, coupled to cAMP nucleotide second messenger; G protein signalling, coupled to cyclic AMP nucleotide second messenger; G-protein signaling, coupled to cAMP nucleotide second messenger
Parent terms: is a G protein-coupled receptor signaling pathway
Child terms with annotated genes: adenylate cyclase-activating G protein-coupled receptor signaling pathway (19); adenylate cyclase-inhibiting G protein-coupled receptor signaling pathway (20)
